Organism: Mus musculus
Source: miEAA, miRTarBase mature

microRNAs (16):
mmu-miR-1198-5p, mmu-miR-362-3p, mmu-miR-466k, mmu-miR-466i-3p, mmu-miR-466i-5p, mmu-miR-466a-5p, mmu-miR-329-3p, mmu-miR-297c-5p, mmu-miR-466l-5p, mmu-miR-511-3p, mmu-miR-1187, mmu-miR-466p-5p, mmu-miR-466d-5p, mmu-miR-297a-5p, mmu-miR-466e-5p, mmu-miR-297b-5p

microRNA set: Tmem26
